Organism: Mus musculus
Source: miEAA, KEGG mature

microRNAs (2):
mmu-miR-590-3p, mmu-miR-340-5p

microRNA set: Phenylalanine, tyrosine and tryptophan biosynthesis
